Disease: atypical hemolytic-uremic syndrome with I factor anomaly
Species: Homo sapiens
Database: GenCC gene-disease validity submissions
Identifier: MONDO:0013041

Genes (1):
- CFI (complement factor I): limited (autosomal dominant, Ambry Genetics); strong (autosomal dominant, Labcorp Genetics (formerly Invitae)) PMID:15917334 PMID:16621965
